Compound: (?)-8-Prenylnaringenin
Species: Homo sapiens
Database: Probes & Drugs

Targets (8):
- CACNA1G (calcium voltage-gated channel subunit alpha1 G): cellular pActivity 6.0
- MAOA (monoamine oxidase A): cellular pActivity 4.41
- ESR1 (estrogen receptor 1): cellular pActivity 8.23
- ABCG2 (ATP binding cassette subfamily G member 2 (JR blood group)): cellular pActivity 5.51
- AKR1B1 (aldo-keto reductase family 1 member B): biochemical pActivity 6.09
- AKR1B10 (aldo-keto reductase family 1 member B10): biochemical pActivity 6.0
- ESR2 (estrogen receptor 2): cellular pActivity 8.3
- CACNA1H (calcium voltage-gated channel subunit alpha1 H): cellular pActivity 6.0
